# protein metabolic process

Organism: Homo sapiens
Source: miEAA, miRPathDB GO Biological process mature

microRNAs (129):
- hsa-let-7a-5p
- hsa-let-7b-5p
- hsa-let-7c-5p
- hsa-miR-100-5p
- hsa-miR-103a-3p
- hsa-miR-106b-3p
- hsa-miR-107
- hsa-miR-124-3p
- hsa-miR-125a-5p
- hsa-miR-125b-5p
- hsa-miR-126-3p
- hsa-miR-128-3p
- hsa-miR-130a-3p
- hsa-miR-130b-3p
- hsa-miR-132-3p
- hsa-miR-133b
- hsa-miR-138-5p
- hsa-miR-140-5p
- hsa-miR-141-3p
- hsa-miR-142-3p
- hsa-miR-145-5p
- hsa-miR-146a-5p
- hsa-miR-148a-3p
- hsa-miR-148b-3p
- hsa-miR-149-5p
- hsa-miR-152-3p
- hsa-miR-155-5p
- hsa-miR-15a-5p
- hsa-miR-15b-5p
- hsa-miR-16-5p
- hsa-miR-17-3p
- hsa-miR-17-5p
- hsa-miR-181a-5p
- hsa-miR-181b-5p
- hsa-miR-181c-5p
- hsa-miR-182-5p
- hsa-miR-183-5p
- hsa-miR-184
- hsa-miR-186-5p
- hsa-miR-18a-3p
- hsa-miR-18a-5p
- hsa-miR-191-5p
- hsa-miR-193a-3p
- hsa-miR-193b-3p
- hsa-miR-195-5p
- hsa-miR-199a-5p
- hsa-miR-19a-3p
- hsa-miR-19b-3p
- hsa-miR-200a-3p
- hsa-miR-200b-3p
- hsa-miR-200c-3p
- hsa-miR-203a-3p
- hsa-miR-205-5p
- hsa-miR-206
- hsa-miR-20a-5p
- hsa-miR-21-5p
- hsa-miR-212-3p
- hsa-miR-214-3p
- hsa-miR-218-5p
- hsa-miR-22-3p
- hsa-miR-221-3p
- hsa-miR-222-3p
- hsa-miR-223-3p
- hsa-miR-224-5p
- hsa-miR-25-3p
- hsa-miR-26a-5p
- hsa-miR-26b-5p
- hsa-miR-27a-3p
- hsa-miR-27b-3p
- hsa-miR-29a-3p
- hsa-miR-29b-3p
- hsa-miR-29c-3p
- hsa-miR-30a-5p
- hsa-miR-30b-5p
- hsa-miR-30c-5p
- hsa-miR-30d-5p
- hsa-miR-30e-5p
- hsa-miR-31-5p
- hsa-miR-32-5p
- hsa-miR-324-3p
- hsa-miR-331-3p
- hsa-miR-34a-3p
- hsa-miR-34a-5p
- hsa-miR-34c-5p
- hsa-miR-3616-3p
- hsa-miR-3660
- hsa-miR-423-3p
- hsa-miR-423-5p
- hsa-miR-424-5p
- hsa-miR-429
- hsa-miR-451a
- hsa-miR-452-5p
- hsa-miR-4526
- hsa-miR-4700-5p
- hsa-miR-4716-3p
- hsa-miR-4723-5p
- hsa-miR-4791
- hsa-miR-484
- hsa-miR-486-3p
- hsa-miR-487b-3p
- hsa-miR-494-3p
- hsa-miR-497-5p
- hsa-miR-503-5p
- hsa-miR-505-5p
- hsa-miR-518c-3p
- hsa-miR-518d-3p
- hsa-miR-541-5p
- hsa-miR-543
- hsa-miR-574-3p
- hsa-miR-590-5p
- hsa-miR-615-3p
- hsa-miR-625-3p
- hsa-miR-625-5p
- hsa-miR-646
- hsa-miR-6716-3p
- hsa-miR-6789-5p
- hsa-miR-6794-5p
- hsa-miR-6805-5p
- hsa-miR-6838-5p
- hsa-miR-6870-5p
- hsa-miR-7-5p
- hsa-miR-744-5p
- hsa-miR-891b
- hsa-miR-892b
- hsa-miR-92a-3p
- hsa-miR-92b-3p
- hsa-miR-93-5p
- hsa-miR-96-5p
- hsa-miR-99a-5p
